dementia
Xenopus tropicalis, Alliance of Genome Resources disease annotations

A cognitive disorder resulting from a loss of brain function affecting memory, thinking, language, judgement and behavior.

Identifier: DOID:1307
Synonyms: Amentia; amentias; dementias; familial dementia; familial dementias; senile paranoid dementia
Parent terms: is a cognitive disorder; is a Diseases of the Aged
Child terms with annotated genes: deafness-dystonia-optic neuronopathy syndrome (2); MAST syndrome (1); ITM2B-related cerebral amyloid angiopathy 2 (1); hereditary sensory neuropathy type 1E (1); Huntington's disease-like 2 (1); amyotrophic lateral sclerosis-parkinsonism/dementia complex 1 (1); Kohlschutter-Tonz syndrome (16); Alzheimer's disease (459); Creutzfeldt-Jakob disease (17); Lewy body dementia (22); Huntington's disease (134); Gerstmann-Straussler-Scheinker syndrome (1); vascular dementia (43); Frontotemporal Lobar Degeneration (61)
Further genes annotated only to more specific terms: 580
Evidence codes: IEA electronic annotation

Associated genes (41):
- adipoq (adiponectin, C1Q and collagen domain containing): marker via orthology, IEA based on ADIPOQ (Hsa)
- bace1 (beta-site APP-cleaving enzyme 1): implicated via orthology, IEA based on Bace1 (Rno)
- bax (BCL2-associated X protein): marker via orthology, IEA based on Bax (Rno)
- bche (butyrylcholinesterase): marker via orthology, IEA based on BCHE (Hsa)
- bcl2 (B-cell CLL/lymphoma 2): marker via orthology, IEA based on Bcl2 (Rno)
- bdnf (brain-derived neurotrophic factor): implicated via orthology, IEA based on BDNF (Hsa)
- calhm2 (calcium homeostasis modulator 2): implicated via orthology, IEA based on Calhm2 (Mmu)
- capzb (capping actin protein of muscle Z-line subunit beta): marker via orthology, IEA based on Capzb (Rno)
- chmp2b (charged multivesicular body protein 2B): implicated via orthology, IEA based on CHMP2B (Hsa)
- drd2 (dopamine receptor D2): marker via orthology, IEA based on Drd2 (Rno)
- e2f1 (E2F transcription factor 1): marker via orthology, IEA based on E2F1 (Hsa)
- egfr (epidermal growth factor receptor): marker via orthology, IEA based on EGFR (Hsa)
- epo (erythropoietin): implicated via orthology, IEA based on EPO (Hsa)
- fus (FUS RNA binding protein): implicated via orthology, IEA based on FUS (Hsa)
- gc (group-specific component (vitamin D binding protein)): marker via orthology, IEA based on GC (Hsa)
- grn (granulin): implicated via orthology, IEA based on GRN (Hsa)
- gsr (glutathione reductase): marker via orthology, IEA based on GSR (Hsa)
- hmgcr (3-hydroxy-3-methylglutaryl-CoA reductase): implicated via orthology, IEA based on HMGCR (Hsa)
- hsp90aa1 (heat shock protein 90kDa alpha family class A member 1): marker via orthology, IEA based on HSP90AA1 (Hsa)
- igf1r (insulin like growth factor 1 receptor): implicated via orthology, IEA based on IGF1R (Hsa)
- il1b (interleukin 1 beta): marker via orthology, IEA based on Il1b (Rno)
- insr (insulin receptor): marker via orthology, IEA based on INSR (Hsa)
- irs1 (insulin receptor substrate 1): implicated via orthology, IEA based on IRS1 (Hsa)
- LOC100494295 (cholinesterase): marker via orthology, IEA based on BCHE (Hsa)
- LOC105946938 (interleukin-1 beta-like): marker via orthology, IEA based on Il1b (Rno)
- lrp8 (LDL receptor related protein 8): implicated via orthology, IEA based on LRP8 (Hsa)
- lrpap1 (LDL receptor related protein associated protein 1): implicated via orthology, IEA based on LRPAP1 (Hsa)
- mapt (microtubule associated protein tau): implicated via orthology, IEA based on MAPT (Hsa)
- nefl (neurofilament light chain): marker via orthology, IEA based on NEFL (Hsa)
- ngfr (nerve growth factor receptor): marker via orthology, IEA based on Ngfr (Rno)
- nos2 (nitric oxide synthase 2): implicated via orthology, IEA based on NOS2 (Hsa)
- notch4 (notch 4): implicated via orthology, IEA based on NOTCH4 (Hsa)
- npy (neuropeptide Y): marker via orthology, IEA based on NPY (Hsa)
- nrg1 (neuregulin 1): implicated via orthology, IEA based on NRG1 (Hsa)
- optn (optineurin): marker via orthology, IEA based on OPTN (Hsa)
- pdgfb (platelet derived growth factor subunit B): marker via orthology, IEA based on PDGFB (Hsa)
- pla2g7 (phospholipase A2 group VII): marker via orthology, IEA based on PLA2G7 (Hsa)
- pon2 (paraoxonase 2): implicated via orthology, IEA based on PON1 (Hsa)
- tardbp (TAR DNA binding protein): marker via orthology, IEA based on TARDBP (Hsa)
- vcp (valosin containing protein): implicated via orthology, IEA based on VCP (Hsa)
- vldlr (very low density lipoprotein receptor): implicated via orthology, IEA based on VLDLR (Hsa)
